Organism: Homo sapiens
Source: Enrichr library Descartes Cell Types and Tissue 2021
Set type: marker genes of a cell type
Resource: https://descartes.brotmanbaty.org/bbi/human-gene-expression-during-development/

Genes (240):
RUNX2, LRRC43, IL10RA, CCL2, MAST3, PARS2, IL18BP, CLPB, CCL3, IRF4, LINC00639, ADAP2, RHCE, IL6R, VSIG4, TIGD4, LYVE1, ELF4, NLRP3, GON7, RFPL3S, TSPOAP1-AS1, F13A1, SPN, ATP8B4,
HMGB1P31, TBX21, TMPO-AS1, KLRB1, SELPLG, LIPC, CD83, CLEC7A, MYO1F, NRROS, PTGS1, RGS19, DIP2A-IT1, GPR183, EFCAB14-AS1, ITGAL, SCIMP, MKNK1, JAML, FGL1, LRRK1, CDCA5, ST6GAL1, SLA, IRF8,
RN7SL566P, PEX16, BANK1, LPCAT2, NCF2, GAL3ST4, SP140, STAB1, BST2, AP4B1-AS1, TLR2, RHOH, RUNX1, SRGAP2C, P2RY12, RPL5P18, CYSLTR1, PLK3, CD14, PIK3R5, KBTBD8, C1QC, IKZF3, NCKAP1L, MS4A7,
AGT, LY86, HPGDS, VAV1, GYPA, ZP3, AURKC, KLRC1, C1QA, HMGN1P8, ADCY7, ARHGAP22, LGMN, EXOC3-AS1, CX3CR1, MIOS, FBP1, CD37, TMEM144, IKZF1, RELL2, SPI1, S100Z, BRWD1-IT1, EGR2,
PRAM1, MAGOH2P, CD247, HLA-DMA, TFEC, KCNK13, ARHGAP25, FGD3, PARD6A, PLD4, DPRXP4, CD84, ITGAM, DOCK2, ANKRD18DP, ZGLP1, FYB1, HLA-DRB1, ADAMTSL2, ITGAX, JAK2, SLCO2B1, ADAM28, RASGEF1C, MERTK,
AZIN2, LRRC74A, VMAC, ADGRG5, FGR, TRAF3IP3, MTHFD2P1, MEIOB, SKAP1, CSF3R, SMIM35, WDFY4, RPL21P135, SLC11A1, CDC26, TMEM106A, APBB1IP, EVI2A, RNU6-469P, LAIR1, RASGRP4, Y RNA, IRAG2, RANP8, INPP5D,
SPP1, ART4, KLRC4-KLRK1, SPNS3, HLA-DPA1, SLC9A9, GIPR, IL12RB1, RNU6-1216P, RNASET2, HLA-DRA, PARP15, GMIP, IPCEF1, FPR1, PTPN7, GNLY, PLEK, CD163L1, CSF2RA, GAS6-AS1, CARD11, TXK, TBXAS1, CCL4,
LAPTM5, DYNLT2, LCP1, DOCK11, DOCK8, INHBA-AS1, LY86-AS1, GUCY2C, TAS2R31, HCK, PIK3AP1, MS4A6A, RAB20, EGR3, NAIP, PTAFR, CYTH4, FHIP2B, GPR34, CFAP73, RNU7-71P, GLIPR1, NIBAN3, RASAL3, CD74,
SCIN, GPR141, IL40, PTPRC, TRMT44, C1QB, LINC00539, CSF1R, OLR1, TIMM8A, BTLA, FMNL1, NEUROD6, P2RY6, OOEP, CYBB, LAT2, LHFPL1, SLC7A7, SMAP2, ZSCAN16, LINC00958, ARHGAP30, CCDC26, RHAG,
FGD2, ITGB2, RGS1, AOAH, ITPR2, DENND1C, TRPM2, MPEG1, SIGLEC10, PTPN22, ARHGAP15, DPEP1, PGBD4, ZFYVE19, RHBDF2

Gene set: Microglia in Eye
